# phosphorylase kinase complex

Organism: Caenorhabditis elegans
Source: Gene Ontology annotations
Aspect: cellular component
Evidence codes: IBA biological aspect of ancestor; IEA electronic annotation

An enzyme complex that catalyzes the phosphorylation of phosphorylase b to form phosphorylase a.

Genes annotated directly (3):
- phka-1 (Phosphorylase b kinase regulatory subunit;putative phosphorylase b kinase regulatory subunit alpha): part of, IBA
- phkb-1 (Phosphorylase b kinase regulatory subunit): part of, IBA
- phkg-1 (Protein kinase domain-containing protein;phosphorylase kinase): part of, IEA; IBA

Identifier: GO:0005964
Parent terms: is a serine/threonine protein kinase complex; part of cytoplasm
